Organism: Homo sapiens
Source: miEAA, miRWalk GO mature

microRNAs (4):
hsa-miR-186-5p, hsa-miR-26b-5p, hsa-miR-335-5p, hsa-miR-7-5p

microRNA set: GO0001574 ganglioside biosynthetic process
